Organism: Caenorhabditis elegans
Source: Gene Ontology annotations
Aspect: biological process
Evidence codes: IBA biological aspect of ancestor

Genes annotated directly (1):
- epg-3 (Ectopic P granules protein 3;Transmembrane protein 49): involved in, IBA

Further genes annotated to more specific terms (151):
aex-4, alx-1, apd-3, arv-1, asna-1, atg-18, atg-9, atln-2, B0511.12, C14A4.8, C26C6.9, C47D12.2, C56A3.8, cav-1, cav-2, cccp-1, ccdc-47, ccm-3, cdk-2, ced-8, cee-1, chmp-7, cnep-1, cogc-2, cogc-4,
cogc-6, efa-6, emc-1, emc-2, emc-3, emc-5, emc-6, emr-1, F25H2.4, F32D8.14, F41H10.5, F42G2.5, F54H5.3, F58E6.5, fer-1, fld-1, gbf-1, gldi-4, golg-2, golg-5, hid-1, hrg-10, hrg-9, hut-1, ifa-1,
ifa-3, ifa-4, ifb-1, ifb-2, ifc-1, ifc-2, ifd-1, ifd-2, ifp-1, ima-2, K05C4.2, K10B2.4, K12H6.6, lem-2, lem-4, let-92, lgg-1, lgg-2, lgg-3, lmn-1, lnp-1, lpin-1, lst-4, M02B1.3, M04F3.5,
maa-1, mua-6, npp-25, oma-1, oma-2, osm-10, ostd-1, pkhm-2, plk-1, R12B2.2, R12C12.5, rab-1, ral-1, rbm-39, ret-1, ric-19, ric-4, rme-8, rund-1, scrm-1, scrm-2, scrm-3, scrm-4, scrm-5, scrm-6,
scrm-7, scrm-8, sdpn-1, sec-22, sel-9, sft-4, snap-29, sql-1, sqst-1, sqst-2, sqst-3, sqst-4, sqst-5, T02E1.7, T19C3.4, tat-2, tbc-20, tbc-8, tmed-1, tmed-10, tmed-12, tmed-13, tmed-3, tmed-4, toca-1,
toca-2, tram-1, unc-26, uso-1, vpr-1, vps-11, vps-18, vps-20, vps-32.1, vps-34, vps-51, vps-60, vti-1, wee-1.3, wrb-1, wshc-5, Y38F2AR.10, Y42H9AR.1, Y43F8C.7, Y47G6A.18, Y48G8AL.13, Y60A3A.19, Y66D12A.8, ZC196.2, ZC8.6,
ZK632.12

GO term: endomembrane system organization
A process that is carried out at the cellular level which results in the assembly, arrangement of constituent parts, or disassembly of the endomembrane system.
Identifier: GO:0010256
Synonyms: endomembrane organization; endomembrane system organisation
Parent terms: is a cellular component organization
Child terms with annotated genes: nuclear envelope organization (32); plasma membrane organization (29); endoplasmic reticulum organization (35); Golgi organization (37); endosome organization (17); secretory granule organization (5); synaptic vesicle membrane organization (4)
